Disease: focal segmental glomerulosclerosis 1
Species: Rattus norvegicus
Database: Alliance of Genome Resources disease annotations
Description: A focal segmental glomerulosclerosis that has material basis in an autosomal dominant mutation of the ACTN4 gene on chromosome 19q13.2.
Identifier: DOID:0111128
Synonyms: focal sclerosis with hyalinosis; FSGS1
Parent terms: is a autosomal dominant disease; is a focal segmental glomerulosclerosis
Evidence codes: IEA electronic annotation; IMP mutant phenotype

Associated genes (6):
- Actn4 (actinin alpha 4): implicated via orthology, IEA based on ACTN4 (Hsa), Actn (Dme), Actn4 (Mmu)
- Actn2 (actinin alpha 2): implicated via orthology, IEA based on Actn (Dme)
- Actn3 (actinin alpha 3): implicated via orthology, IEA based on Actn (Dme)
- Plaur (plasminogen activator, urokinase receptor): implicated via orthology, IEA based on Plaur (Mmu)
- Ace (angiotensin I converting enzyme): implicated, IMP PMID:8505110
- Actn1 (actinin, alpha 1): implicated via orthology, IEA based on Actn (Dme)
